Set: nuclear chromosome
Species: Homo sapiens
Database: Harmonizome dataset COMPARTMENTS Curated Protein Localization Evidence Scores
Description: A chromosome found in the nucleus of a eukaryotic cell. (Gene Ontology, GO_0000228)
Set type: cellular component
Association: protein-cellular component associations by integrating evidence from manual literature curation
Measurement: association by literature curation

Genes (370):
CBX3 UHRF1 ACTR8 HDAC2 POLA1 POLE3 FIGNL1 H1-0 RBMXL1 BRD8 BRD4 RPA4 RPA1 RPA3 CNOT12 ZMIZ2 INO80B ERCC1 ERCC4 INO80E LRWD1 TFPT H2AB1 SLX4 ZRANB3
SYCP2 SMARCAD1 CCAR2 MMS22L RPA2 EP400 SPIDR RUVBL2 RUVBL1 SINHCAF RCC1 ACTR5 MCRS1 SLX1A UCHL5 POLE STN1 NFRKB POLE2 RAD51 YY1 PCGF2 MACROH2A1 DFFA DFFB
TRRAP SWI5 SIRT6 SIRT7 SIRT1 RBMX PSIP1 BIRC5 KAT5 NIFK POLE4 USP3 SMC2 NCAPD3 DDX11 POGZ PBRM1 CHEK1 ORC1 ORC3 ORC2 ORC5 ORC4 POLD3 NPM2
H1-5 H1-1 RRS1 PHF12 MPHOSPH8 H2AB2 H2AB3 MACROH2A2 KLHDC3 BLM TONSL FOXC1 ACTL6A H1-3 DDX11L8 INO80 SIN3A MORF4 ING2 CBX8 CHRAC1 CTC1 ANP32E SFR1 ING3
INO80C PINX1 CBX7 CHMP1A SMARCA2 H4C16 TERF2 ZBTB18 NDC80 IRF1 MTA2 MBD2 SYCE3 TIPIN GABPA PLK1 SMC1A MBD3 CREBBP SPI1 UBE2I EZH2 RXRA HAT1 TBXT
CSNK2A1 CREB1 SUDS3 RAD50 TUBG1 ARID1A FKBP6 SMAD4 PAX6 LDB1 TERF1 CHD4 REPIN1 NR1H4 SMARCA4 MUC1 SUV39H1 SOX18 TNKS SMARCD2 SMARCD3 TCF7L2 CCNB1 H4C15 H4C14
TERF2IP NPM1 RBBP4 ASF1B ASF1A P3H4 CENPC DMC1 CENPA NR1H3 TIMELESS STAG3 GATA3 FOXD3 KDM4C SIRT2 TAL1 TINF2 LRPPRC NSMF DPF2 NCOR1 TBP TTN MCM3
KIFAP3 NOL6 PML AR ASXL1 H4C6 H4C5 FOXH1 H4C4 H1-4 CDCA5 H1-7 H4C12 H3-3A H4C1 H4C2 H2AZ1 CBX5 CBX1 HIRA SMARCE1 ACD AURKB HNRNPC H4C3
NUFIP1 H1-2 H3-3B H4C13 HNRNPK HDAC8 HDAC1 HAND2 UHRF2 TP63 RARA KLF1 H4C8 H4C9 RGS12 SMARCC2 SMARCC1 H3-5 H4C11 ZSCAN4 RFX3 NCOA1 SMAD3 SMAD2 KLF4
ATRX H3C2 POT1 WBP2 CHAF1B H3C10 KDM1A CHAF1A GATAD2B ZBED1 H2AC25 PIF1 PURB TCF12 TP53 PHOX2A PHOX2B SNAI2 KMT5C SMARCB1 NR1D1 TCF3 HMGA2 PURA H3C12
NASP H3C4 H3C7 STAT1 H3C6 H3C1 XRCC6 H3C11 XRCC5 H3C3 JUN NACC2 ACTB NBN NFATC1 IPO4 PCNA H3C8 PLCB1 RUNX3 TNKS2 POLD1 RUNX2 SCRT2 NEXMIF
MLH1 MLH3 MYOD1 CITED2 TERT MEF2A SYCE1 TOP1 SYCE2 MIXL1 MSH4 MSH6 MSH5 MSH3 POLA2 MSH2 DLX5 ADD3 TEX12 TTC21B ESCO2 RAD9A TOPBP1 ORC6 SATB1
RAD9B POLD2 TEX11 HUS1 SYCE1L KDM2A EED SMC3 CALCOCO1 HSPA2 THRB H1-6 ALKBH1 POU4F1 ASXL2 BAZ1A RING1 WAPL CENPE UBE2A SUN2 INCENP TRIM24 TRIM28 LIG3
NEK2 H2AX PHC1 MCM2 REC8 BUB1B POLR3GL KMT5B SETD3 PRDX1 SS18L1 UBE2B RNF2 PUS1 RAD21 ZBTB32 SMC1B SGO1 STAT6 HORMAD1 POLR3D POLR3G DNMT3B DNMT3A DNMT3L
CDX2 IRF4 SMARCA1 HUS1B BUB1 SETDB1 SYCP1 SRF SUZ12 SUV39H2 ZFP57 H2AC11 RAD21L1 SNORA29 RARG CEBPB CCNB1IP1 RNF212 EME1 SMCHD1
